neuronal ceroid lipofuscinosis 10
Mus musculus, Alliance of Genome Resources disease annotations

A neuronal ceroid lipofuscinosis that has material basis in homozygous or compound heterozygous mutation in the CTSD gene on chromosome 11p15.

Identifier: DOID:0110725
Synonyms: cathepsin D deficiency; Ceroid Lipofuscinosis, Neuronal, Cathepsin D-Deficient; CLN10; congenital neuronal ceroid lipofuscinosis; CTSD-RELATED DISORDER; neuronal ceroid lipofuscinosis due to cathepsin D deficiency
Parent terms: is a autosomal recessive disease; is a neuronal ceroid lipofuscinosis
Evidence codes: IEA electronic annotation; TAS traceable author statement

Associated genes (1):
- Ctsd (cathepsin D): implicated, TAS (Ctsd<tm1.1Thre>) PMID:26232697; TAS (Ctsd<tm1Cptr>) PMID:18498441; TAS (Ctsd<m1J>) | implicated via orthology, IEA based on CTSD (Hsa)
